Organism: Homo sapiens
Source: Enrichr library GWAS Catalog 2025
Set type: genes mapped to variants associated with a trait
Resource: https://www.ebi.ac.uk/gwas

Genes (31):
- TUBGCP4 (tubulin gamma complex component 4)
- ACADM (acyl-CoA dehydrogenase medium chain)
- GLS2 (glutaminase 2)
- FGG (fibrinogen gamma chain)
- REEP3 (receptor accessory protein 3)
- GRK6 (G protein-coupled receptor kinase 6)
- MAST3 (microtubule associated serine/threonine kinase 3)
- GRB14 (growth factor receptor bound protein 14)
- ARL15 (ARF like GTPase 15)
- PPP1R3B (protein phosphatase 1 regulatory subunit 3B)
- SLC38A4 (solute carrier family 38 member 4)
- PSPH (phosphoserine phosphatase)
- ADGRV1 (adhesion G protein-coupled receptor V1)
- SLC22A3 (solute carrier family 22 member 3)
- KPNB1 (karyopherin subunit beta 1)
- KIF5B (kinesin family member 5B)
- PTPRD (protein tyrosine phosphatase receptor type D)
- TRIB1 (tribbles pseudokinase 1)
- AQP9 (aquaporin 9)
- PHGDH (phosphoglycerate dehydrogenase)
- ALDH1L1 (aldehyde dehydrogenase 1 family member L1)
- GCSH (glycine cleavage system protein H)
- ADAMTS3 (ADAM metallopeptidase with thrombospondin type 1 motif 3)
- GLDC (glycine decarboxylase)
- F12 (coagulation factor XII)
- KLKB1 (kallikrein B1)
- CPS1 (carbamoyl-phosphate synthase 1)
- COX18 (cytochrome c oxidase assembly factor COX18)
- COBLL1 (cordon-bleu WH2 repeat protein like 1)
- ABO (ABO, alpha 1-3-N-acetylgalactosaminyltransferase and alpha 1-3-galactosyltransferase)
- ARHGAP12 (Rho GTPase activating protein 12)

Set: GLYCINE LEVELS
